Organism: Caenorhabditis elegans
Source: Gene Ontology annotations
Aspect: cellular component
Evidence codes: IEA electronic annotation

Genes annotated directly (2):
- pat-3 (Integrin beta pat-3): located in, IEA
- unc-43 (Calcium/calmodulin-dependent protein kinase II association-domain domain-containing protein;Calcium/calmodulin-dependent protein kinase type II): located in, IEA

Further genes annotated to more specific terms (277):
casc-3, unc-8, che-6, daf-11, dop-5, rab-6.2, plr-1, gopc-1, ncs-1, kin-10, lgc-37, hot-4, lgg-1, mksr-2, ser-6, vps-35, jnk-1, nape-1, strd-1, ser-7, snet-1, moc-1, cdk-5, apl-1, cha-1,
lite-1, irk-1, hpo-30, uev-1, ida-1, ccpp-1, nsy-4, ced-10, gar-2, srb-13, maco-1, unc-31, shn-1, fer-1, odr-4, kcnl-4, aho-3, gcy-28, elpc-1, trpa-1, dyf-19, gcy-35, ddr-1, dmd-3, dop-4,
nfyc-1, asna-1, nipa-1, hot-9, egl-10, rab-10, sup-1, hot-3, hot-8, rsks-1, asic-1, Y51H7BR.7, tdc-1, hmit-1.3, kcnl-1, maph-1.3, ttll-11, kel-8, fmi-1, cam-1, rig-6, dop-6, qui-1, lnp-1, wrk-1,
lgc-55, arl-13, nape-2, pkd-2, tmc-1, max-2, lect-2, selt-1.2, tag-89, F54F2.7, enu-3.5, mapk-15, ced-3, maph-1.2, elt-1, vps-53, nfyb-1, mig-10, tac-1, sru-38, gpa-3, lev-1, shw-3, dyf-7, tram-1,
fbxl-1, che-12, tyra-3, seb-3, ser-3, cwp-5, tax-6, mak-2, srb-16, cni-1, Y97E10AL.1, srb-12, kcnl-3, unc-101, unc-104, dkf-1, unc-29, egl-21, odr-3, flp-17, ced-9, srb-5, gur-3, cng-2, maph-1.1,
nsy-1, tsp-17, efn-4, srb-3, unc-51, klp-6, bbs-8, cho-1, lin-10, egl-8, dyf-5, bra-1, enu-3.3, jkk-1, hen-1, kcnl-2, cil-7, osm-10, madd-2, aak-2, trx-1, rund-1, erg-28, oig-1, abi-1,
pef-1, mec-7, unc-116, tub-1, ift-20, dma-1, stau-1, unc-33, gpb-2, snf-11, lin-46, nrsn-1, dbt-1, inx-19, cng-1, mec-15, ttx-3, lov-1, dex-1, ire-1, pdr-1, pag-3, srx-43, msi-1, srd-23,
nlg-1, gar-3, egl-36, pat-6, cccp-1, unc-64, pak-1, pdk-1, gpa-6, mec-12, daf-2, mod-1, octr-1, pcm-1, hmr-1, osm-6, sad-1, egl-47, ric-3, gcy-36, gpa-1, tax-4, ift-139, flp-14, lrk-1,
gpa-2, enu-3.2, usp-46, unc-69, casy-1, gpa-13, cdka-1, glr-1, mig-13, sphk-1, enu-3.1, odr-10, pmk-3, gar-1, let-92, gcy-9, C36B1.14, stim-1, lag-2, daf-9, akt-1, ubc-25, inpp-5K, hmit-1.2, cyy-1,
pct-1, ddr-2, tir-1, kin-3, ajm-1, ptrn-1, dmsr-1, klp-4, nab-1, daf-18, cat-2, bicd-1, dyf-6, vms-1, sax-1, unc-47, dop-1, dat-1, mps-1, mec-18, rab-1, egl-9, rhgf-1, hot-2, elp-1,
arr-1, kvs-4, nlp-12, uev-3, npr-1, gcy-12, enu-3.6, gpa-5, lgc-36, dyf-3, rab-6.1, unc-76, kpc-1, shw-1, pkc-2, dlk-1, vps-52, aqp-6, osm-3, atg-13, hot-5, ebax-1, arl-6, bec-1, rab-28,
dop-2, mks-6

GO term: somatodendritic compartment
The region of a neuron that includes the cell body (cell soma) and dendrite(s), but excludes the axon.
Identifier: GO:0036477
Parent terms: is a cellular anatomical structure
Child terms with annotated genes: neuronal cell body (210); dendritic tree (146)
